Compounds and their targets, DrugCentral
Organism: Helicobacter pylori

acetohydroxamic acid: Urease subunit beta (ureB; pIC50 4.76; enzyme)
